# primary autosomal recessive microcephaly 30

Organism: Xenopus tropicalis
Source: Alliance of Genome Resources disease annotations
Evidence codes: IEA electronic annotation

A primary autosomal recessive microcephaly that is characterized by small head circumference, poor overall growth, and global developmental delay with variably impaired intellectual development and that has material basis in homozygous or compound heterozygous mutation in the BUB1 gene on chromosome 2q13.

Associated genes (1):
- bub1 (BUB1 mitotic checkpoint serine/threonine kinase): implicated via orthology, IEA based on BUB1 (Hsa)

Identifier: DOID:0051041
Synonyms: MCPH30
Parent terms: is a autosomal recessive primary microcephaly
